Organism: Schizosaccharomyces pombe
Source: PomBase single-locus phenotype annotations

Genes whose perturbation gives this phenotype (2):
- pol1 (DNA-directed DNA polymerase alpha catalytic subunit POL1): pol1-deltaalpha(1-3) (partial_amino_acid_deletion, Not assayed or wild type, reporter gene assay) PMID:39094570
- stc1 (CLRC complex-Argonaute linker protein Stc1): TetR-stc1-D4A(D192A,D193A,D194A,D195A,D197A,E198A,D199A) (fusion_or_chimera, Not assayed or wild type, reporter gene assay) PMID:23613586; TetR-stc1-deltaC (fusion_or_chimera, Not assayed or wild type, reporter gene assay) PMID:23613586; TetR-stc1-D2A(D144A,D145A,D147A,D149A,D150A,D151A) (fusion_or_chimera, Not assayed or wild type, reporter gene assay) PMID:23613586

Phenotype: abolished chromatin silencing at ectopic tethering site
A transcription regulation phenotype observed in the vegetative growth phase of the life cycle in which chromatin silencing does not occur at a site where silencing can normally be triggered by the ectopic tethering of a protein.
Identifier: FYPO:0007598
Synonyms: abolished chromatin silencing at ectopic tethering site during vegetative growth
Parent terms: is a abnormal chromatin silencing
